Organism: Homo sapiens
Source: Enrichr library DSigDB
Set type: genes related to a drug: targets, kinase assay hits, perturbation signatures and literature links
Resource: http://tanlab.ucdenver.edu/DSigDB/DSigDBv1.0/

Genes (28):
- AR (androgen receptor)
- GSTK1 (glutathione S-transferase kappa 1)
- IDH1 (isocitrate dehydrogenase (NADP(+)) 1)
- NFE2L2 (NFE2 like bZIP transcription factor 2)
- NR3C1 (nuclear receptor subfamily 3 group C member 1)
- CASP3 (caspase 3)
- GMNN (geminin DNA replication inhibitor)
- ALDH1A1 (aldehyde dehydrogenase 1 family member A1)
- HSPB1 (heat shock protein family B (small) member 1)
- ESR1 (estrogen receptor 1)
- VDR (vitamin D receptor)
- PPARG (peroxisome proliferator activated receptor gamma)
- PLIN1 (perilipin 1)
- APP (amyloid beta precursor protein)
- ABHD5 (abhydrolase domain containing 5, lysophosphatidic acid acyltransferase)
- PAX8 (paired box 8)
- TDP1 (tyrosyl-DNA phosphodiesterase 1)
- PPARD (peroxisome proliferator activated receptor delta)
- POLI (DNA polymerase iota)
- ABCB1 (ATP binding cassette subfamily B member 1)
- PLIN5 (perilipin 5)
- CYP2C9 (cytochrome P450 family 2 subfamily C member 9)
- HNF4A (hepatocyte nuclear factor 4 alpha)
- EHMT2 (euchromatic histone lysine methyltransferase 2)
- NLRP1 (NLR family pyrin domain containing 1)
- IL1B (interleukin 1 beta)
- SERPINA1 (serpin family A member 1)
- POLH (DNA polymerase eta)

Set: ETHACRYNIC ACID BOSS
